Organism: Canis lupus familiaris
Source: Gene Ontology annotations
Aspect: cellular component
Evidence codes: IEA electronic annotation

Genes annotated directly (1):
- COL27A1: part of, IEA

GO term: collagen type XVII trimer
A collagen homotrimer of alpha1(XVII) chains; type XVII collagen triple helices span the plasma membrane and associate with hemidesmosomes and the basal lamina where they bind laminin.
Identifier: GO:0030937
Parent terms: is a transmembrane collagen trimer; is a protein complex involved in cell-matrix adhesion
